GO term: Hsp70 protein binding
Species: Aspergillus nidulans FGSC A4
Database: Gene Ontology annotations
Description: Binding to a Hsp70 protein, heat shock proteins around 70kDa in size.
Identifier: GO:0030544
Parent terms: is a heat shock protein binding; is a protein-folding chaperone binding
Aspect: molecular function
Evidence codes: IBA biological aspect of ancestor; IEA electronic annotation

Genes annotated directly (4):
- ANIA_04441 (uncharacterized protein): enables, IBA
- ANIA_05438 (HSP70/90 family co-chaperone CNS1): enables, IBA; IEA
- ANIA_07143 (putative ribosome associated DnaJ chaperone Zuotin): enables, IBA; IEA
- ANIA_10987 (uncharacterized protein): enables, IBA

Genes annotated directly: enables, IEA (4):
- ANIA_01282 (putative Hsc70 cochaperone (SGT))
- ANIA_02731 (type I HSP40 co-chaperone YDJ1)
- ANIA_07360 (putative DnaJ domain protein (Mas5))
- ANIA_06170 (putative DnaJ domain protein)
